Organism: Homo sapiens
Source: miEAA, MNDR precursor

microRNAs (35):
- hsa-mir-100
- hsa-mir-125b-1
- hsa-mir-125b-2
- hsa-mir-132
- hsa-mir-135a-2
- hsa-mir-139
- hsa-mir-148a
- hsa-mir-155
- hsa-mir-15b
- hsa-mir-16-1
- hsa-mir-16-2
- hsa-mir-17
- hsa-mir-192
- hsa-mir-194-1
- hsa-mir-194-2
- hsa-mir-195
- hsa-mir-196a-1
- hsa-mir-196a-2
- hsa-mir-210
- hsa-mir-212
- hsa-mir-222
- hsa-mir-23b
- hsa-mir-28
- hsa-mir-301a
- hsa-mir-301b
- hsa-mir-30a
- hsa-mir-335
- hsa-mir-34a
- hsa-mir-375
- hsa-mir-449a
- hsa-mir-449b
- hsa-mir-483
- hsa-mir-7-1
- hsa-mir-7-2
- hsa-mir-7-3

microRNA set: Carcinoma adrenocortical
